Organism: Homo sapiens
Source: KEA3, ARCHS4.coexp library
Content: genes co-expressed with the kinase across public RNA-seq samples

Co-expressed genes (300):
GPLD1, ZNF500, MAS1, GFOD1, GABBR2, SLC25A48, SRGAP1, SLC35E1, USP8, TXN2, RIT1, RPS6KA6, RAD54L2, SCLY, RNF122, SCIN, RIC3, APOOL, GPR85, PRRG3, APOBEC3D, IRF2BPL, MPP4, THRB, P2RY11,
TTC28, CDKL1, MARCKSL1P2, ZC3H8, PGBD4, RNF152, ZDHHC24, MEMO1, TRDD3, LIN52, COA8, NOG, DNMT3A, PDE4C, ARID5B, PPM1K, MORC2, HNRNPA1P40, TFAP4, ZNG1E, ZNF70, IGHD7-27, RAB12, MRPS23, SLITRK4,
DNASE1, LRTM1, PTGIR, CCDC74BP1, ATAD3C, DPPA4, WIPF2, CICP27, MORN3, GANC, TRDD2, LPAR4, EXOSC6, COG8, YY1, TRBD1, HS3ST1, BRICD5, NDUFV3, PDGFA, TNRC6B, IGHD5-18, MIXL1, BACH2, ZNF493,
FKBP9P1, ARHGEF10, TRIM72, BOLA2, SLC60A2P1, IGHD6-6, ZNF302, NEUROD1, PTGR3, CCNI2, STPG1, FAM184B, MTHFD2P1, POLR2L, ZNF557, MOGAT3, DLX6, SNX22, MMAB, ZNG1C, ANKS1B, RBM22P2, BCDIN3D, GJD2, IGHD1-1,
CACNA1A, ARID3A, NAALADL2, IGHD5-5, PITX1, ZBTB8B, LCMT2, OXA1L, ZNF414, RPSAP48, IGHD1-7, GTF2H5, PAN3, SLC4A1, FOXP1, NOL4L, ZNF90, SALL4, ZNF891, EIF5AL1, STAG2, GDPGP1, CARMIL1, TMEM68, HOXA5,
IGHD4OR15-4B, KCNJ2, PPIL6, SLX4IP, FGF23, IGHD1-20, PAQR7, CNR2, RSPH9, TTC17, DPP6, NTNG1, GMFB, DIS3L, MAFF, USF1, DNLZ, MYO15A, ZBTB8A, SLITRK5, BRWD1, NEDD9, IGHD4-23, SPATA4, GSTO2,
SPATA17, IGHD1OR15-1A, BTN3A2, COX7B, ATP5F1A, RIC8B, PPARA, IGHD1OR15-1B, MED19, MARVELD2, ZNF578, ALG14, TNFSF13B, HMGN1P14, NABP1, NMD3, FOXD2, FANCD2, RGS16, ZNF333, IGHD1-26, IGHD4-11, MYO3B, CPEB1, IGHD5OR15-5A,
NEK8, COMMD4, SHOX, EMX2, IGHD4-17, RHD, CD47, IGHD2-21, ZNHIT1, ATF6, FAM124A, TRDD1, PIAS2, MAMDC4, IGHVIII-22-2, BPNT1, TSLIG1, IGHD4-4, HTATSF1P1, ARK2C, IGHD5OR15-5B, SLC25A45, BLOC1S1, PCNX2, BTBD7P1,
PLD5, RPLP0P2, NDUFA3, SENP5, FGF8, RPS3AP46, VDAC1P8, CA5A, LRRC69, LIPH, TTL, PCDHB1, RHOXF2B, WIPF3, IGHD6-13, KLLN, SLITRK2, SYT12, ZNF268, SIGLEC15, CFAP251, METTL2A, ARHGEF26, FADS3, BAP1,
ZBTB20, IBA57, GCM1, RAD9A, LRRC37A, KCNJ3, DBN1, GAPDHP72, CEP43, HNRNPA1P54, VAPA, AVL9, PRKAR2A, NUBPL, ZNF397, HYCC2, GON4L, GPR35, CHST6, CCDC170, AFMID, ANK3, PLAG1, CNNM2, NKX3-2,
EEF1A1P31, IGHD1-14, SCAND2P, CRIPT, KAT7, FBXL17, ZNF26, BATF2, PDZD7, RUFY2, CEP41, FEM1A, PLEKHA3, OSBPL6, MAST4, ANKRD19P, SLC2A4, GBP1P1, LPIN3, SH2D7, HEPACAM, MIX23, IGHD5-24, IGDCC3, TRAPPC5,
CCBE1, SINHCAFP3, ZNF688, GPM6A, LDLRAD2, CACNA1D, VRK3, YIPF4, SP100, IGHD6-25, FBXL20, ZNF320, SULT1A1, EYA1, TTLL2, CSF2RA, CHST12, NEUROD2, IGHD6-19, LYPD4, IGHD5-12, NEDD4L, SYT14, IGHD4OR15-4A, MARVELD3

Kinase: SCYL3 (SCY1 like pseudokinase 3)
